# Abnormal Placenta Vasculature (MP:0003231)

Organism: Mus musculus
Source: Enrichr library KOMP2 Mouse Phenotypes 2022
Set type: genes associated with a phenotype
Resource: https://www.mousephenotype.org/

Genes (41):
Tph2 Ncor2 Fgfr1op2 Stag1 Ddx39a Ebf2 Tmcc2 Tgfbr3 Eef1d Adamts6 Slit2 Fgd5 Zwilch Ror2 Bbs1 Col27a1 Fah Pax6 Faf2 Slc12a5 Cacna1s Mab21l2 Ncoa2 Ssr1 Dnmt3b
Adamts1 Arhgap28 Mllt10 Ccdc25 Klb Ccbe1 Stim1 Nmnat2 Rb1cc1 Aff4 Gnptab Six1 Dhcr7 Tcf21 Hacd1 Maf
